Organism: Caenorhabditis elegans
Source: WormBase phenotype annotations

Genes whose perturbation gives this phenotype (6):
- F59G1.10 (ncRNA): (allele) WBPaper00032489
- F59G1.13 (ncRNA): (allele) WBPaper00032489
- lin-4 (ncRNA): (allele) WBPaper00032489
- let-7 (ncRNA): (allele) WBPaper00032489
- F59G1.4 (LisH domain-containing protein;VQ domain-containing protein): (allele) WBPaper00032489
- F59G1.12 (ncRNA): (allele) WBPaper00032489

Phenotype: polysome mRNA association variant
The extent of mRNA ribosome associations varies from controls.
Identifier: WBPhenotype:0002154
Parent terms: is a translation variant; is a protein RNA interaction variant
